Transcription factor: ZNF669 (zinc finger protein 669)
Species: Homo sapiens
Database: ChEA3 tissue library, skin
Content: genes co-expressed with the factor in samples of this tissue

Co-expressed genes (300):
DFFB AC110926.4 FRRS1L RP11-624J6.2 SPIB ADGRD2 STMND1 RPS6P20 SVOP IZUMO2 WNT9B MTND4P30 RP11-586D19.1 RP11-566K19.12 PLA2G2C YWHAQP5 MEFV CEACAM22P ACOXL RP11-286N22.8 ATCAY RP11-124D2.7 CYP17A1 HAMP KCNK3
DAND5 CYP3A43 AQP6 ADRA1A TCF23 ASB18 HECW1 RP11-153I24.5 SLC26A8 CTRC VENTXP4 NYAP2 HERC4 CTD-2521M24.4 LRTOMT LINC03042 PTGES3L CEP76 AP006285.1 AP006285.2 LILRA2 ATP1A4 ZNF843 CHRNA5 AC105339.1
ZNF567 ARL11 RP11-483G21.3 RP11-365F18.3 RP11-339B9.1 SENP8 POLN PRDX2P1 A1BG TMEM145 PABIR3 WASHC2EP GYG2P1 METTL2B HSCB SLC51A NPHS1 C12orf43 RP11-229P13.2 TERB1 CHURC1-FNTB PDCD6IPP2 ZFR2 RP11-644F5.10 SPACA6
C5AR2 RP11-362F19.2 KLB ZNF556 SRIP3 FAM153CP NIBAN3 AC016712.1 MDS2 ZNF169 NLRP12 SCIMP IZUMO1 PSPN VSIG1 RP11-346I3.2 FCAR RP5-1198O20.5 TMEM266 OTUD6A AC073551.1 ZNF674 PDE4C MYT1L AGMAT
SLC22A11 NCMAP MTCO1P25 AL354828.1 SULT2A1 RP11-270M14.1 MRLN SLC30A2 LILRB1 IFT56 CDH18 SPMIP5 ZNF835 ARHGEF39 CRIPTO3 TBC1D27P NMUR1 USHBP1 ABHD1 TAF1L ZNF554 ELOCP33 ACTG1P9 ZNF382 CEP112
MORN3 HCAR1 CYP1A2 ZFP82 TSLIG3C SEMA3A RIMKLA RP11-77H9.1 AC156455.2 PDHB AC005176.2 IQCC IL12RB1 KHDC1 VWCE ZNF713 ZBTB8B ETF1P2 IYD CABP4 PRSS40A IAPP FFAR4 AC009967.3 ZNF665
ZNF766 TRIM73 DIRAS2 CFAP97D1 OR13I1P GOLGA6L22 MRPS17P1 APOC1P1 SEC14L4 RSPH10B2 TTC16 CRYZL1 CCDC200 PGAM3P RP11-1348G14.1 TOR1AIP2 NUCLEOLINP1 FAM227A TSLIG1 DRAXIN SLC25A34 RPS27L CINP ARHGDIG RBM22P2
NUDCD2 EEF1A1P3 GP2 RP11-804M7.1 RP11-58E21.1 NMNAT1 NME6 IGHVII-30-43 RP11-583F2.1 RP11-266I3.1 KIF6 PLEKHD1 ZNF620 F2RL3 KCNA7 SLC36A2 PRAM1 RP11-333E13.4 RP11-23E10.4 PLAAT3 SKP1 FLJ42102 CNOT9 KCTD19 EMC4
RP11-809N15.3 WDR97 CCDC62 BCL2L15 CHST6 BSND RASGRP3 ST18 AL353898.1 CTB-167G5.6 AMD1P4 CIDECP1 TAF1B RPL29P25 P2RX5-TAX1BP3 GRM6 CFAP74 TMEM105 RP11-454F8.2 CCDC198 ZNF283 CASP16P C1orf167 SCN3B MKRN9P
NPFFR1 AL365202.1 RP11-177B4.1 SYT5 KCNG4 ACBD7 CA5A ODCP PHAX TCAM1P DACT3 HYPK ZNF8 LRRC57 GPR82 CSTL1 AC111200.2 NR1I3 MEIOC CTB-134H23.3 SWSAP1 FBXW10 SIGLEC11 CTD-2547L16.3 OPRM1
RP11-445O16.2 C5AR1 GRK4 ACSL6 SLAMF6 ZNF486 ATP6V0D2 CAPZA1 CELA2A ZIM3 CDHR4 PTCHD1 PCDH11Y RHBG CAGE1 ZNF329 SLC28A2 WDR31 NWD1 PNLIPRP1 WFDC8 MTFMT XAGE5 SIGLEC8 TMEM191C
ASRGL1 DMBT1L1 TMEM213 CFL2 C2orf81 DNAAF6 HMGB1P39 CATIP BEND2 SAG CPAMD8 MRPS31P5 TMEM78 BNIP3P28 GUSBP5 ZNF969P RP11-231P20.6 CTC-543D15.1 MSANTD1 NR5A2 ZNF785 RP11-347C12.3 MPLKIP LRRN2 OTOA
